Organism: Mus musculus
Source: miEAA, miRWalk Pathways mature

microRNAs (5):
- mmu-miR-124-3p
- mmu-miR-7b-5p
- mmu-miR-324-3p
- mmu-miR-125b-5p
- mmu-miR-136-5p

microRNA set: mmu00062 Fatty acid elongation in mitochondria
